Organism: Candida tropicalis MYA-3404
Source: Gene Ontology annotations
Aspect: biological process
Evidence codes: IEA electronic annotation

Genes annotated directly (1):
- SNZ1 (pyridoxine biosynthesis protein): acts upstream of or within, IEA

Further genes annotated to more specific terms (2):
CTRG_02862, BUD16

GO term: pyridoxal 5'-phosphate biosynthetic process
The chemical reactions and pathways resulting in the formation of pyridoxal phosphate, pyridoxal phosphorylated at the hydroxymethyl group of C-5, the active form of vitamin B6.
Identifier: GO:0042823
Synonyms: active vitamin B6 biosynthesis; active vitamin B6 biosynthetic process; pyridoxal phosphate anabolism; pyridoxal phosphate biosynthesis; pyridoxal phosphate formation; pyridoxal phosphate synthesis
Parent terms: is a vitamin B6 biosynthetic process; is a pyridoxal 5'-phosphate metabolic process; is a aldehyde biosynthetic process; is a organophosphate biosynthetic process
Child terms with annotated genes: pyridoxal 5'-phosphate salvage (2)
